Phenotype: peridermal cell
Species: Danio rerio
Database: ZFIN single-gene phenotypes, by affected structure or process
Identifier: ZFA:0009041
Synonyms: peridermal cells
Parent terms: is a squamous epithelial cell
Aspect: zebrafish anatomy

Genes whose perturbation gives this phenotype (15):
- spint1a (serine peptidase inhibitor, Kunitz type 1 a): (protruding out of epidermis) spint1a<fr26/fr26> ZDB-PUB-191212-23; (protruding out of epidermis) spint1a<hi2217Tg/hi2217Tg>; fr46Tg; gz7Tg ZDB-PUB-191212-23; (protruding out of epidermis) WT + MO1-spint1a ZDB-PUB-191212-23; 1 more
- llgl1 (LLGL scribble cell polarity complex component 1): (actin-based cell projection decreased size) TU + MO1-llgl1 ZDB-PUB-160602-2; (actin-based cell projection decreased length) TU + MO1-llgl1 ZDB-PUB-160602-2; (actin-based cell projection decreased length) TU + MO1-llgl1 ZDB-PUB-190606-3; 2 more
- ppl (periplakin): (cytoskeleton organization decreased process quality) ppl<la229/la229>; la227Tg/la227Tg ZDB-PUB-200908-7; (keratin filament binding decreased process quality) ppl<la229/la229>; la227Tg/la227Tg ZDB-PUB-200908-7; (keratin filament disorganized) ppl<la229/la229>; la227Tg/la227Tg ZDB-PUB-200908-7; 3 more
- atp1b1a (ATPase Na+/K+ transporting subunit beta 1a): (aggregated) atp1b1a<m14/m14> ZDB-PUB-160531-1; (circular) atp1b1a<m14/m14>; gz7Tg ZDB-PUB-160531-1; (aggregated) atp1b1a<m14/m14>; gz7Tg ZDB-PUB-160531-1
- rhs: (lysosome increased amount) rhs<t30505/t30505>; zf106Tg ZDB-PUB-180913-26; (endocytosis increased occurrence) rhs<t30505/t30505>; zf106Tg ZDB-PUB-180913-26; (perinucleolar compartment increased amount) rhs<t30505/t30505>; zf106Tg ZDB-PUB-180913-26; 2 more
- myo5b (myosin VB): (decreased size) zf106Tg + MO1-myo5b ZDB-PUB-140919-1; (delamination increased frequency) myo5b<tt221/tt221> ZDB-PUB-210928-19; (regulation of cell adhesion process quality) myo5b<tt221/tt221> ZDB-PUB-210928-19; 19 more
- ranbp2 (RAN binding protein 2): (actin-based cell projection increased length) TU + MO1-ranbp2 ZDB-PUB-190606-3; (apical side increased amount) TU + MO1-ranbp2 ZDB-PUB-190606-3; (actin-based cell projection increased amount) TU + MO1-ranbp2 ZDB-PUB-190606-3
- evpla (envoplakin a): (cytoskeleton organization decreased process quality) evpla<la230/la230>; la227Tg/la227Tg ZDB-PUB-200908-7; (cytoskeleton organization decreased process quality) evpla<la230/+>; la227Tg/la227Tg ZDB-PUB-200908-7
- prkci (protein kinase C, iota): (actin-based cell projection increased amount) prkci<m567/m567> ZDB-PUB-160602-2; (actin-based cell projection increased length) prkci<m567/m567> ZDB-PUB-160602-2; (actin-based cell projection increased length) TU + MO1-prkci ZDB-PUB-160602-2; 4 more
- cav1 (caveolin 1): (caveola absent) WT + MO3-cav1 ZDB-PUB-070625-10
- snap29 (synaptosome associated protein 29): (elongated) snap29<sa13359/sa13359> ZDB-PUB-190206-10
- clint1a (clathrin interactor 1a): (perinucleolar compartment increased amount) zf106Tg + MO1-clint1a ZDB-PUB-180913-26; (cell population proliferation increased occurrence) zf106Tg + MO1-clint1a ZDB-PUB-180913-26; (decreased size) zf106Tg + MO1-clint1a ZDB-PUB-180913-26; 2 more
- llgl2 (LLGL scribble cell polarity complex component 2): (basal region has fewer parts of type peridermal cell filamentous actin) llgl2<to6/to6> ZDB-PUB-160602-2; (actin-based cell projection decreased length) llgl2<to6/to6> ZDB-PUB-160602-2; (decreased amount) llgl2<to6/to6> (TU) ZDB-PUB-190606-3; 4 more
- tp63 (tumor protein p63): (increased size) zf106Tg + MO2-tp63 ZDB-PUB-140919-1
- spint2 (serine peptidase inhibitor, Kunitz type, 2): (decreased amount) spint2<fr49/fr49> (TL) ZDB-PUB-210409-12
